H2AFZ B cell hg19
Homo sapiens, Enrichr library ENCODE Histone Modifications 2015

Set type: genes marked by a histone modification in a cell type, from ChIP-seq
Resource: http://genome.ucsc.edu/ENCODE/downloads.html

Genes (2000):
AAGAB, AATF, ABCA17P, ABCG2, ABHD12B, ABHD14B, ABI2, ABLIM2, ACAD10, ACAD11, ACADSB, ACBD4, ACER2, ACOT8, ACP2, ACSF3, ACVRL1, ACY3, ADAMTS1, ADARB2, ADCY6, ADGRG5, ADH5, ADPRM, ADRA1B,
AFG3L1P, AFG3L2, AFMID, AFTPH, AGK, AGO3, AGO4, AGRN, AHR, AHSA1, AHSA2P, AICDA, AIF1L, AIP, AKAP7, AKR1B1, ALDH1A1, ALDH1A2, ALG12, ALG2, ALG8, ALKBH1, ALKBH4, ALKBH8, ALPL,
AMACR, AMIGO1, AMMECR1L, AMOTL2, ANAPC11, ANAPC13, ANGPTL2, ANKLE2, ANKRD17, ANKRD18B, ANKRD34B, ANKRD54, ANKS6, ANO10, ANO5, ANXA2P2, ANXA2R, ANXA4, ANXA5, ANXA7, AP1AR, AP1M1, AP1M2, AP1S3, AP3B2,
AP3M1, AP5S1, APIP, APLP1, APOBEC3C, APOL6, APOOL, AQR, ARAP3, ARB2BP, AREL1, ARFGAP1, ARFGAP2, ARFGEF2, ARHGAP10, ARHGAP45, ARHGEF10, ARHGEF38, ARHGEF40, ARIH2, ARL1, ARL16, ARL2, ARL2-SNX15, ARL4D,
ARL5B, ARL6IP1, ARMC2, ARMC6, ARMCX4, ARPC1A, ARPC2, ARRB1, ARRDC1, ARVCF, ASAP3, ASB13, ASB6, ASCC3, ASH2L, ATAD5, ATG101, ATG4D, ATG9A, ATIC, ATP1B3, ATP5F1E, ATP5ME, ATP5MK, ATP6AP2,
ATP6V0B, ATP6V1C2, ATPAF1, ATRIP, ATXN1, AUNIP, AVEN, AVL9, B3GALNT2, B9D1, BAX, BBIP1, BBLN, BBS2, BCAS3, BCAS4, BCL2L13, BCL2L2, BCL2L2-PABPN1, BCL7B, BCRP2, BDNF-AS, BEND6, BHLHE22, BICD2,
BLMH, BMP6, BMPR1A, BNIP2, BOLA3, BORCS7, BORCS7-ASMT, BPGM, BPNT2, BRD7, BRD9, BRF2, BRPF3, BTBD10, BTK, BTN2A1, BTN2A2, BTN3A3, BUB1B, BUD13, C11orf24, C11ORF48, C11orf65, C11orf91, C12orf57,
C15orf40, C19orf12, C19orf25, C1GALT1, C1orf159, C1orf52, C1QBP, C1R, C20orf96, C22orf23, C3orf80, C5orf34, C6orf52, CAB39, CACNA2D2, CACTIN, CALM3, CAMK2N2, CAMKK1, CAMTA2, CAPG, CAPN10, CAPZB, CARMIL3, CASP4,
CASTOR3P, CATSPERZ, CBX5, CBX6, CCDC102A, CCDC121, CCDC138, CCDC159, CCDC180, CCDC181, CCDC184, CCDC28A, CCDC32, CCDC34, CCDC66, CCDC68, CCDC77, CCDC83, CCDC87, CCDC88B, CCDC93, CCL23, CCL5, CCNA1, CCNB1IP1,
CCNG1, CCNI2, CCNT1, CCNYL1, CCR4, CCT2, CCT5, CD226, CD27, CD46, CD99L2, CDC23, CDC25C, CDC26, CDC37L1, CDC42BPG, CDC6, CDCA5, CDH10, CDH2, CDHR1, CDIPT, CDK11A, CDK11B, CDK19,
CDK5RAP1, CDKL3, CDKL5, CEACAM21, CEMIP, CENPE, CENPH, CENPK, CEP104, CEP290, CEP70, CEP76, CEP78, CERCAM, CERK, CETN3, CETN4P, CFAP210, CFAP251, CFAP46, CFAP57, CFAP68, CFAP90, CFAP97, CGN,
CGRRF1, CHCHD1, CHD6, CHD8, CHDH, CHERP, CHM, CHMP2B, CHMP3, CHMP4C, CHN1, CHRDL1, CHRNA5, CHUK, CIAO3, CIP2A, CIPC, CITED1, CKS2, CLCC1, CLCN4, CLDN7, CLDND1, CLEC4A, CLIP1,
CLIP2, CLK1, CLNS1A, CLSTN1, CLTB, CMSS1, CMTM6, CNDP2, CNIH1, CNNM2, CNTNAP1, COA3, COA4, COA5, COASY, COG2, COG8, COIL, COL23A1, COL4A5, COL7A1, COMMD1, COMMD10, COMMD4, COPB2,
COPS3, COPS4, COPS6, CORO7, CORO7-PAM16, COX10, COX16, COX17, COX6A1, COX7B, COXFA4L3, CPLANE1, CPQ, CPSF1, CPSF2, CPSF4, CR1L, CRACR2A, CRAMP1, CRIP3, CRLF2, CROCC, CROT, CRYL1, CS,
CSGALNACT2, CSK, CSKMT, CSNK1D, CSRP2, CST6, CSTF1, CT62, CTDNEP1, CTHRC1, CTNNBIP1, CTNNBL1, CTNS, CTSC, CTSD, CTSF, CTSL, CTTNBP2, CXCL2, CYB5R4, CYB5R5, CYP4F22, CYP7B1, CYRIB, CYS1,
CYTH1, DACH2, DAD1, DAGLA, DAPK1, DBT, DCP2, DCTN6, DCTPP1, DCUN1D5, DCXR, DDIT4L, DDX24, DDX41, DDX46, DDX59, DEF8, DEGS1, DENND1A, DENND1B, DESI1, DET1, DGAT1, DGAT2, DHDDS,
DHRS1, DHRS4L2, DHRS7B, DHX29, DHX34, DHX8, DIP2A, DIPK1A, DIS3, DIXDC1, DKC1, DKFZP434A062, DKK2, DLX1, DMXL2, DNAAF9, DNAH11, DNAH7, DNAI2, DNAJB6, DNAJC30, DNAJC6, DNAJC9, DNAL4, DNMBP,
DNTTIP2, DOK4, DOLK, DOLPP1, DORIP1, DPM3, DPPA4, DRAP1, DRC11, DSTN, DSTYK, DTX3L, DUS2, DUS4L, DUSP10, DUSP2, DUSP3, DUSP6, DVL3, DYNC1LI2, E2F4, E2F6, E2F8, EAPP, EBLN3P,
ECH1, ECI2, ECRG4, EEF1A2, EEF1B2, EEF1G, EEPD1, EFCAB10, EFCAB6, EFCAB7, EFCC1, EFHD2, EHD1, EID3, EIF2A, EIF2AK3, EIF2AK4, EIF2B5, EIF2S3, EIF3D, EIF3I, EIF3L, EIF4EBP2, EIF4ENIF1, EIF6,
ELFN2, ELMOD3, ELOF1, EMC8, EMG1, EML1, ENAH, ENDOV, ENGASE, ENPP1, EP300, EPB41L4A, EPB41L4A-AS1, EPG5, EPHA4, EPM2A, EPS15L1, ERCC1, ERCC2, ERCC6L2-AS1, EREG, ERGIC3, ERMAP, ERMP1, ERN1,
ESR2, ETF1, EVL, EXD3, EXOC1, EXOC4, EXOSC3, EXOSC4, EXOSC7, F2RL3, F3, FADS3, FADS6, FAHD2A, FAM120B, FAM13A, FAM185A, FAM219A, FAM229B, FAM241B, FAM50B, FAM76A, FAM78B, FAM89A, FANCE,
FASTKD2, FAU, FBF1, FBL, FBXL20, FBXL6, FBXL8, FBXO2, FBXO3, FCF1, FCGR2A, FCRL5, FEN1, FGF20, FGFR1OP2, FICD, FIGN, FKTN, FLJ34208, FLJ42102, FLVCR1, FNBP4, FNIP1, FNIP2, FOXD3,
FOXRED2, FRG1, FRMD4B, FRY, FSD1, FSIP1, FTSJ1, FUBP3, FUNDC1, FYCO1, FYRD1, FZR1, G6PC3, GAA, GAB3, GAK, GALK2, GARIN5A, GATAD2A, GATC, GBA2, GBP1P1, GBX1, GCDH, GCN1,
GCOM1, GDPGP1, GEM, GEMIN2, GFER, GFM1, GFM2, GFPT2, GGACT, GGCT, GGN, GHSR, GIMAP1, GIMAP1-GIMAP5, GINS2, GJB2, GLB1L, GLDN, GLMN, GLRX3, GLT8D2, GMCL1, GMDS, GNAO1, GNAO1-AS1,
GNPDA2, GNPNAT1, GNPTG, GOLGA5, GOLGA7, GOLIM4, GOLPH3, GOLT1B, GOSR2, GOT1, GPA33, GPAA1, GPAT4, GPATCH11, GPATCH3, GPC3, GPD1L, GPR162, GPR55, GPR63, GPRASP3, GRIA3, GRIPAP1, GSC, GSS,
GSTK1, GSTM4, GSTM5, GTF3C5, GUSBP1, GUSBP5, H2AC16, H2BC6, H6PD, HAMP, HAND2, HARS1, HASPIN, HAUS8, HAX1, HCLS1, HDAC11, HDAC5, HEATR5A, HECTD4, HELQ, HENMT1, HERC1, HERC3, HERC5,
HERPUD2, HEXA, HEYL, HGS, HIBCH, HIGD1A, HIGD2A, HIGD2B, HILPDA, HINFP, HIVEP3, HJURP, HLA-L, HLF, HMGA1P7, HMGB1, HMGCL, HMGXB4, HNRNPF, HNRNPM, HNRNPR, HOMEZ, HORMAD2, HOXA2, HOXA6,
HOXC13, HOXD8, HOXD9, HPGDS, HPS1, HPS6, HS2ST1, HS3ST1, HSD17B14, HSF1, HSPA12A, HSPA14, HSPA6, HSPE1, HSPE1-MOB4, HTR1E, HYAL3, HYCC2, IAH1, ICAM5, IDH3A, IDUA, IFNGR2, IFNLR1, IFT54,
IFT70A, IGSF8, IK, IL10RA, IL12RB1, IL18, IL2RB, IL5RA, IL7R, IMMP2L, IMPDH1, IMPDH2, ING2, INKA1, INPP5D, INSM2, INTS13, INTS14, INTS6, INVS, IQGAP3, IQSEC1, IQUB, IRF6, ISCA1,
ISY1, ISY1-RAB43, ITFG1, ITGA10, ITGA2, JAK3, JAZF1, JMJD4, JMJD6, JMJD7, JMJD7-PLA2G4B, JMJD8, JPH2, JRKL, KANK1, KANK2, KASH5, KAT2A, KAT5, KBTBD2, KBTBD4, KCNE3, KCNIP2, KCTD8, KDELR3,
KDM1A, KDM1B, KDM4D, KIAA0319, KIAA1328, KIF14, KIF1B, KIF2C, KIF3C, KIF7, KISS1R, KLC1, KLC4, KLF14, KLF4, KLHL22, KLHL34, KLHL42, KNTC1, KRR1, KRT10-AS1, KYAT1, L2HGDH, L3HYPDH, LAMA3,
LAMC3, LAMTOR4, LDLRAD3, LDOC1, LEPROT, LFNG, LGALS3BP, LHX4, LIMA1, LINC-PINT, LINC00494, LINC01558, LMAN2L, LOC100127983, LOC100128822, LOC100130987, LOC100131060, LOC100131347, LOC100132273, LOC100271836, LOC100288846, LOC100289178, LOC100289341, LOC100294362, LOC100499484,
LOC100505738, LOC100506012, LOC100506207, LOC100506368, LOC100506385, LOC100506474, LOC100506585, LOC100506844, LOC100506874, LOC100506930, LOC100506994, LOC100507053, LOC100507055, LOC100507240, LOC100507266, LOC100507564, LOC100507600, LOC147804, LOC254128, LOC283194, LOC284798, LOC284865, LOC286190, LOC400604, LOC400680,
LOC401052, LOC401588, LOC439949, LOC439990, LOC440288, LOC63930, LOC642846, LOC643037, LOC643542, LOC643770, LOC643988, LOC644248, LOC645212, LOC645513, LOC646626, LOC728084, LOC728190, LOC728558, LOC728819, LOC729156, LOC79015, LONP1, LPAR2, LPAR5, LPCAT3,
LPIN1, LPP-AS2, LRAT, LRGUK, LRIF1, LRIG2, LRP10, LRP12, LRRC1, LRRC14B, LRRC46, LRRC4C, LRRC59, LRRC70, LRRC75B, LRRC8A, LRRTM3, LSM3, LSM7, LTV1, LUC7L3, LVRN, LY6K, LY6S-AS1, LYL1,
LYPD5, LYPD6, LYPLA2, LYRM7, LYRM9, LYSET, LZTR1, MAD2L1BP, MAGED1, MAGOH, MAK16, MAML1, MAN2B1, MANEA, MAP1B, MAP1LC3B2, MAP2K2, MAP3K13, MAP3K7, MAP7D1, MAPK8IP3, MAPKAP1, MARCHF10, MAT2A, MATCAP2,
MAU2, MBIP, MBOAT1, MBTPS1, MC4R, MCEE, MCM10, MCOLN1, MDGA2, MDH2, MDM2, MEAF6, MEAK7, MECR, MED13L, MED15, MED27, MED29, MEI1, MERTK, METTL14, METTL16, METTL23, METTL4, MFSD2B,
MFSD6, MGAT4A, MGC14436, MGC16275, MIB2, MICAL2, MICALL2, MICU3, MIPEP, MIPOL1, MIR1469, MIR1470, MIR2110, MIR3154, MIR34B, MIR423, MIR4422, MIR4523, MIR4645, MIR4665, MIR4754, MIR4787, MIR718, MIS18A, MKLN1,
MLKL, MLPH, MMP17, MMS22L, MNX1-AS1, MOCOS, MOCS2, MON1A, MORN2, MPEG1, MPHOSPH6, MPHOSPH8, MPLKIP, MPST, MPV17, MPV17L, MPV17L2, MPZL3, MRM3, MROCKI, MRPL12, MRPL14, MRPL17, MRPL20, MRPL24,
MRPL33, MRPL52, MRPS12, MRPS15, MRPS16, MRPS21, MRPS26, MRPS33, MRPS9, MRTFB, MSANTD4, MST1R, MT1F, MT1X, MTAP, MTERF1, MTERF2, MTERF4, MTFR1, MTIF2, MTMR9, MTO1, MTOR, MTREX, MTRF1L,
MUL1, MVB12A, MVK, MXD4, MYCBP, MYCBPAP, MYH10, MYH14, MYH7B, MYL9, MYO10, MYO7A, MYO9A, MYOF, MYPOP, MYZAP, MZT2A, NAA38, NAA50, NAA80, NAE1, NAPG, NARS2, NAT9, NBEAL1,
NBEAL2, NCKAP5L, NCOR2, NCSTN, NDC1, NDC80, NDUFA10, NDUFA2, NDUFA5, NDUFAB1, NDUFAF5, NDUFAF6, NDUFAF7, NDUFB10, NDUFB3, NDUFB9, NDUFS3, NDUFS5, NDUFV1, NECAB3, NEK1, NFATC2, NFATC2IP, NFE2, NFIA,
NFKBIB, NFKBIZ, NFRKB, NIBAN1, NICOL1, NIFK, NISCH, NIT2, NKD1, NLRP1, NMUR1, NOL10, NOL7, NOL8, NOM1, NOP10, NOP14, NOP56, NOPCHAP1, NPC2, NPTN, NQO2, NR1H2, NRBP1, NRF1,
NRIP3, NRM, NRN1, NSDHL, NSUN2, NT5C1A, NTHL1, NTN4, NTNG2, NTPCR, NUAK1, NUB1, NUDC, NUDT21, NUMA1, NUP188, NUP214, NUP35, NUP54, NUTF2, NXF1, OAZ2, OCIAD2, OCRL, OFD1,
OR1F2P, ORC3, ORC5, OSBPL6, OSM, OSTC, OSTF1, OTUD6B, P4HA2, PABPC3, PACS1, PACS2, PAK4, PAK6-AS1, PALM2AKAP2, PAPOLA, PAQR3, PARK7, PARP3, PATL1, PAXBP1, PAXX, PBX2, PBXIP1, PCDH19,
PCDHGA1, PCDHGA4, PCDHGA7, PCDHGB7, PCED1A, PCMTD2, PCNT, PCNX2, PCSK7, PCYT1A, PDAP1, PDCD2, PDCD5, PDE1C, PDHB, PDIA3, PDK3, PDSS1, PDSS2, PDX1, PDXK, PDZD9, PEA15, PEAK1, PEDS1,
PEDS1-UBE2V1, PEG10, PERP, PEX11A, PEX13, PEX39, PEX6, PFDN1, PFDN5, PFN2, PGAP1, PGS1, PHB2, PHF20, PHF6, PHF7, PHLDA3, PHOSPHO2, PHOSPHO2-KLHL23, PHPT1, PIAS4, PIDD1, PIGP, PIGT, PIGX,
PIH1D2, PIK3C3, PIK3R2, PILRB, PJA1, PKHD1L1, PKMYT1, PLA2G2C, PLA2G6, PLAAT5, PLAG1, PLAGL2, PLCB1, PLD2, PLEKHA7, PLEKHG2, PLEKHH1, PLK3, PLOD3, PLXNA2, PLXNB3, PMAIP1, PMM1, PMPCB, PMS2,
POLK, POLL, POLR1A, POLR1E, POLR1H, POLR2E, POLR2F, POLR2I, POLR2J, POLR2J4, POLR2M, POLR3A, POLR3E, POLR3K, POLRMT, POM121C, POMP, PPARA, PPFIA1, PPFIA3, PPIL4, PPM1G, PPOX, PPP1R1A, PPP1R2C,
PPP1R35, PPP1R3C, PPP1R3G, PPP1R42, PPP2CA, PPP2R5D, PPP5C, PPP6C, PRDX2, PRELID3A, PREP, PRF1, PRICKLE1, PRICKLE3, PRKAA2, PRKACB, PRKAG1, PRKAR1B, PRKD2, PRKRIP1, PRL, PRMT9, PROSER2, PROX1, PRPF38B,
PRPF39, PRR13, PRR18, PRRT4, PRSS35, PRTFDC1, PSMA6, PSMA8, PSMB6, PSMB7, PSMC5, PSMD5, PSME4, PSMG1, PSPH, PTGIR, PTPDC1, PTPN18, PTPN21, PTPN23, PTPRF, PTRH1, PTRH2, PTRHD1, PTTG1IP,
PUF60, PUM1, PURB, PURG, PWWP2A, PXT1, PYCR2, PYHIN1, QARS, QPCTL, QRSL1, QSER1, QTGAL, RAB11FIP1, RAB13, RAB15, RAB1A, RAB22A, RAB24, RAB5A, RAB5C, RABL2A, RABL2B, RAC2, RAD51C,
RAI14, RALB, RALBP1, RALYL, RANBP1, RANBP10, RANBP6, RANGAP1, RANGRF, RAP1B, RAPH1, RARG, RASD1, RASSF5, RASSF7, RASSF8, RBBP9, RBL1, RBM22, RBM23, RBM33, RBM34, RBM4, RBM41, RBM45,
RBM8A, RBMS3, RCC1, RCE1, RCL1, RDH10, RECQL4, RELCH, RELL1, REPIN1, RER1, RETSAT, REV1, REXO1, REXO2, RFC1, RFC4, RFK, RGP1, RGS10, RGS14, RGS16, RHCG, RHOA, RHOD,
RHOT2, RHOV, RHPN1, RIC8B, RIDA, RIGI, RIMKLA, RIMOC1, RIOK2, RIPK2, RITA1, RMI2, RMND5B, RNASEK, RNASEK-C17orf49, RNASET2, RNF103-CHMP3, RNF114, RNF121, RNF123, RNF169, RNF187, RNF32, RNF32-DT, RNF4,
RNPC3, RNPS1, ROPN1L, RPA1, RPAP2, RPAP3, RPGRIP1L, RPL14, RPL17, RPL17-C18orf32, RPL27A, RPL31, RPL35, RPL35A, RPN2, RPP38, RPRD1B, RPS11, RPS14, RPS15, RPS20, RPS26, RPS6KB1, RPS6KB2, RPS8,
RPUSD2, RRM2B, RRP36, RRP7A, RRP7BP, RSAD2, RSL24D1, RSRC1, RTKN2, RTL8A, RTN1, RTN4IP1, RTN4RL1, RUNDC3B, RUNX3, RYK, S100A13, S100A9, SACK1F, SACK1H, SACM1L, SAMD5, SAMD9, SAMD9L, SAP30BP,
SAPCD2, SASS6, SAYSD1, SBF1, SBF2, SC5D, SCAF8, SCAND3, SCAP, SCFD2, SCMH1, SCN5A, SDHAF2, SDHAF4, SDHAP3, SDK1, SDR39U1, SDSL, SEC13, SEC23A, SELENOK, SELENOM, SEMA3G, SEMA6C, SENP5,
SENP7, SEPSECS, SEPTIN3, SEPTIN7, SERP2, SERTAD3, SETD6, SEZ6L, SGMS1, SH2B1, SH2D2A, SH2D5, SH3BGR, SH3GLB1, SH3RF1, SIGLEC12, SIGLEC6, SIK3, SIRPG, SIRT1, SIRT5, SLAMF7, SLC10A3, SLC13A5, SLC16A3,
SLC16A5, SLC25A11, SLC25A12, SLC25A36, SLC25A44, SLC25A53, SLC2A6, SLC2A8, SLC30A6, SLC32A1, SLC35A2, SLC35A3, SLC35B3, SLC35D4, SLC35F6, SLC35H1, SLC36A4, SLC38A11, SLC39A1, SLC39A10, SLC39A14, SLC39A6, SLC39A8, SLC39A9, SLC46A2,
SLC49A3, SLC52A2, SLC60A2, SLC67A2, SLC68A1, SLC71A1, SLC7A6OS, SLC7A7, SLC9A8, SLCO4A1, SLFN12L, SLIRP, SLIT1, SLITRK5, SMARCC2, SMARCD2, SMARCD3, SMCHD1, SMDT1, SMG1, SMG8, SMG9, SMIM10L2B, SMIM11, SMNDC1,
SMPD3, SMYD2, SNAI2, SNAPC1, SNAPIN, SNCB, SNF8, SNHG15, SNHG3, SNHG6, SNHG8, SNORA14B, SNORA16A, SNRPA1, SNRPB2, SNRPG, SNW1, SNX16, SNX18, SNX25, SNX30, SOAT1, SOCS4, SOCS7, SOD2,
SORBS1, SORL1, SORT1, SOWAHA, SOWAHB, SP140, SP5, SPA17, SPACA1, SPAG16, SPAG5-AS1, SPAG9, SPATA13, SPATA24, SPATA7, SPATS1, SPC25, SPCS1, SPCS2, SPDYA, SPECC1, SPEF1, SPEF2, SPEG, SPINK2,
SPIRE1, SPMAP1, SPMIP3, SPMIP4, SPPL2B, SPRING1, SPRYD3, SPTY2D1, SRD5A1, SREK1IP1, SRP19, SRP68, SRP72, SRRT, SRSF2, SRSF4, ST20, ST3GAL4, STAG3L4, STAMBP, STAP1, STARD10, STAT2, STAT6, STAU2,
STIL, STIP1, STK11IP, STK16, STK25, STK32A, STK38L, STMN3, STOML1, STOML2, STON1, STPG1, STRADB, STRIP2, STUB1, STX12, STX2, STX5, STX7, STXBP2, STXBP3, SUCLG1, SUGP2, SUMF2, SUMO1,
SUPT20H, SURF2, SURF4, SWI5, SYCE2, SYNJ2BP, SYNJ2BP-COX16, SYNPO2, SYS1-DBNDD2, SZT2, TAB1, TAB3, TADA2A, TADA3, TAF10, TAF13, TAF1A, TAF1D, TAF2, TAF5L, TAF6L, TAF7, TAL2, TANGO2, TASP1,
TATDN1, TBC1D10A, TBC1D14, TBC1D22A, TBK1, TBL1XR1, TBL2, TBL3, TCAIM, TCOF1, TDG, TDP2, TDRD10, TEF, TELO2, TENT2, TENT5B, TERT, TESMIN, TET2, TEX10, TFAP2E, TGIF1, THAP4, THAP9,
THEM6, THOC6, THOC7, TIAL1, TIGD7, TIMM22, TIMM29, TIMMDC1, TIMP1, TIPE1, TLCD2, TLCD3A, TLR3, TM9SF3, TMA7, TMBIM6, TMCC3, TMED1, TMEM106B, TMEM115, TMEM117, TMEM121B, TMEM126A, TMEM131, TMEM131L,
TMEM132E-DT, TMEM134, TMEM141, TMEM144, TMEM147, TMEM14A, TMEM150A, TMEM151A, TMEM184A, TMEM184B, TMEM185B, TMEM221, TMEM223, TMEM230, TMEM240, TMEM255B, TMEM258, TMEM259, TMEM35A, TMEM41A, TMEM44, TMEM59, TMEM67, TMEM70, TMEM72-AS1,
TMEM8B, TMEM97, TMEM9B, TMPPE, TMTC3, TMTC4, TNFRSF10A, TNFRSF17, TNFSF10, TNRC6B, TOGARAM1, TOMM7, TOMM70, TOP1MT, TOP2A, TOP3A, TOR1A, TP53BP2, TP53RK, TPGS2, TPM1, TPRKB, TPTEP1, TRAF3IP2-AS1, TRAF7,
TRAPPC13, TRAPPC14, TRAPPC2, TRAPPC6B, TRHDE, TRIAP1, TRIM11, TRIM38, TRIM45, TRIM52, TRIM6-TRIM34, TRIP11, TRMT10B, TRMT6, TRMT61A, TRNT1, TRPA1, TRPC4, TRPC4AP, TSEN34, TSFM, TSG101, TSKU, TSLIG3C, TSPAN15,
TSPAN3, TSPYL4, TSR2, TSR3, TTC14, TTC22, TTC23L, TTC27, TTC28-AS1, TTC38, TTC8, TTLL13, TTLL6, TUBG1, TUSC2, TVP23B, TWF2, TXNDC11, TYW1, UAP1, UBA52, UBA6-DT, UBA7, UBE2E2, UBE2Q1,
UBE2V1, UBE2W, UBE3A, UBE4B, UBN2, UBR1, UBXN8, UHRF2, ULBP3, ULK1, ULK3, UMODL1, UNC50, UPF3B, UPK3A, UPRT, UQCC1, UQCRB, UQCRFS1, USP19, USP2, USP25, USP53, UTP14A, VAC14,
VAMP3, VASH1, VASP, VCF1, VDR, VGLL3, VMP1, VNN1, VPS11, VPS13B, VPS16, VPS26C, VPS29, VPS33B, VPS37C, VPS4A, VPS51, VPS53, VRK2, VRK3, VTI1A, VTRNA2-1, VWA3B, WAC, WASHC2EP,
WASHC3, WASL, WBP2NL, WDHD1, WDPCP, WDR18, WDR24, WDR27, WDR33, WDR38, WDR54, WDR55, WDR70, WDR73, WDR82, WDSUB1, WFDC10A, WLS, WWOX, WWP1, XK, XPNPEP1, XPO7, XPOT, XPR1,
XRCC5, XRN2, XRRA1, XYLB, XYLT2, YES1, YIPF5, YIPF6, YWHAQ, ZAP70, ZBED5, ZBTB40, ZBTB49, ZC3H13, ZC3H8, ZC3HAV1, ZC3HC1, ZCCHC17, ZCCHC24, ZDHHC13, ZDHHC3, ZFP3, ZFTA, ZFTRAF1, ZFYVE27,
ZKSCAN1, ZMYM4, ZMYM5, ZMYND10, ZMYND19, ZNF106, ZNF114, ZNF12, ZNF121, ZNF140, ZNF142, ZNF154, ZNF174, ZNF189, ZNF197, ZNF212, ZNF217, ZNF22, ZNF222, ZNF225, ZNF229, ZNF23, ZNF230, ZNF235, ZNF248,
ZNF251, ZNF252P, ZNF256, ZNF257, ZNF266, ZNF273, ZNF283, ZNF300P1, ZNF304, ZNF317, ZNF321P, ZNF35, ZNF350, ZNF362, ZNF37BP, ZNF394, ZNF397, ZNF410, ZNF426, ZNF43, ZNF440, ZNF468, ZNF470, ZNF48, ZNF490,
ZNF513, ZNF514, ZNF525, ZNF528, ZNF529, ZNF540, ZNF566, ZNF57, ZNF571, ZNF582, ZNF584, ZNF586, ZNF592, ZNF594, ZNF597, ZNF611, ZNF614, ZNF628, ZNF644, ZNF660, ZNF670, ZNF670-ZNF695, ZNF671, ZNF672, ZNF677,
ZNF701, ZNF74, ZNF749, ZNF75A, ZNF76, ZNF761, ZNF77, ZNF771, ZNF772, ZNF775, ZNF804A, ZNF805, ZNF81, ZNF815P, ZNF833P, ZNF845, ZNF890P, ZNF91, ZRANB2, ZSCAN2, ZSCAN20, ZSCAN21, ZSCAN30, ZSCAN9, ZWILCH
